Non classical role of vitamin D
Homo sapiens, Harmonizome dataset WikiPathways Pathways 2024

Link: https://www.wikipathways.org/pathways/WP5133.html
Set type: pathway
Association: protein-pathway associations from curated pathways
Measurement: association by literature curation

Genes (8):
ACE2, AGT, AGTR1, REN, AGTR2, CYP27B1, CYP2R1, ACE
